microRNA set: GAGGAAU
Species: Mus musculus
Database: miEAA, miRBase Seed family mature

microRNAs (1):
- mmu-miR-3063-3p
